Argyrosomus regius: curated Gene Ontology annotations
Source: UniProt-GOA
Evidence codes: EXP inferred from experiment; IDA direct assay; ISS sequence or structural similarity; TAS traceable author statement

extracellular matrix (cellular component, GO:0031012)
- bglap (Osteocalcin): located in, IDA PMID:12568402
- mgp (Matrix Gla protein): located in, IDA PMID:12568402

extracellular region (cellular component, GO:0005576)
- bglap: located in, EXP PMID:12568402

hormone activity (molecular function, GO:0005179)
- bglap: enables, ISS

structural constituent of bone (molecular function, GO:0008147)
- bglap: enables, ISS

bone mineralization (biological process, GO:0030282)
- bglap: involved in, TAS PMID:12568402

cellular response to insulin stimulus (biological process, GO:0032869)
- bglap: involved in, ISS

glucose homeostasis (biological process, GO:0042593)
- bglap: involved in, ISS

negative regulation of bone development (biological process, GO:1903011)
- bglap: involved in, ISS

negative regulation of bone mineralization (biological process, GO:0030502)
- mgp: involved in, TAS PMID:12568402

type B pancreatic cell proliferation (biological process, GO:0044342)
- bglap: involved in, ISS
